positive regulation of monooxygenase activity
Homo sapiens, miEAA, miRPathDB GO Biological process mature

microRNAs (13):
hsa-miR-29b-3p, hsa-miR-96-5p, hsa-miR-452-5p, hsa-miR-494-3p, hsa-miR-138-5p, hsa-miR-490-5p, hsa-miR-143-3p, hsa-miR-206, hsa-miR-422a, hsa-miR-27a-3p, hsa-miR-199a-5p, hsa-miR-625-3p, hsa-miR-126-3p
